neuronal ceroid lipofuscinosis 11
Homo sapiens, GenCC gene-disease validity submissions

Identifier: MONDO:0013866

Genes (1):
- GRN (granulin precursor): moderate (autosomal recessive, Ambry Genetics); moderate (autosomal recessive, Genomics England PanelApp); strong (autosomal recessive, Labcorp Genetics (formerly Invitae)) PMID:22608501 PMID:27021778; supportive (autosomal recessive, Orphanet) PMID:22608501; 1 more
